Organism: Homo sapiens
Source: ChEA3 tissue library, hematopoietic
Content: genes co-expressed with the factor in samples of this tissue

Co-expressed genes (300):
RP11-588L15.1 RP11-133L14.2 RPL5P5 RP11-386M24.1 MTUS2 AC104651.3 RP11-438N5.4 GSTM4 ACTG1P1 AC109829.1 DCANP1 RP11-195E2.1 SETD1A RHOQP1 CHCHD4P2 AC006335.2 RP11-438N5.2 KCNIP1 PI4KA ORC1 RP11-262H14.11 EIF4EP4 CDV3P1 OR1L1 SAFB2
RP11-1070B7.3 LILRP1 RP11-204M4.2 RP4-654H19.2 CLDN22 IL6R CAMTA1 RP11-325P15.2 RP11-298A10.1 DCAF12L2 TMX2P1 RP11-390F10.3 TBC1D26 SERTAD3 RP11-139K1.2 RP11-466F5.4 EMILIN2 ZXDA RP11-278L15.7 FABP5P4 VPS51 EPM2AIP1 STK36 URB2 OSBPL2
EOGT RP11-215P8.1 YWHAQP6 NOTCH2NLA SLC9A5 TAF5L RPL12P28 BANF2 SRRM5 NLRP9P1 SNRPEP4 ALG1L8P VN1R108P BAP1 SSC4D ITPKB EED RRM2P3 RP11-560B16.5 ITPRIP SPAM1 PHYKPL BNIP3P42 ZNF549 CEP295NL
TSPAN3 ZNF17 SYNJ1 AC004941.5 RPS3AP12 RP11-191L9.5 IDH3A PCMTD1P2 LAYN CTA-276O3.4 PTPN9 STX16-NPEPL1 HEYL TSPAN16 TSC22D1 GAPDHP41 HLA-DPB2 MYOF CCR2 ASCL4 HOXA5 UNC119 BNIP3P16 BNIP3P13 GOLGB1
NAA60 RP11-32A1.2 POGK LOC102724594 PPM1G RP11-927P21.9 EPHB6 GABRA3 CFAP65 RP11-134E15.1 ZNF552 RRAGD WDR26 HNRNPA1P65 KDM2A NRG2 ZFP69B S100PBP RPL32P34 RAD17P2 WDR11 NTAN1P2 BTC NPEPL1 DIDO1
HOXA6 RAB1A HOXA9 ARL8A FAM89B RP11-128B16.5 GAPDHP75 DUSP1 KRT8P8 HAVCR2 SLC24A5 RP11-1275J23.3 MTND4P6 TMEM106A AC005363.9 CTD-2320J21.1 BRD2 MAP1LC3A CTC-295J13.3 RP11-51L5.1 RP11-788A1.1 ZFYVE9P1 VIM FOSL2 TP53INP2
HLX RP11-351O1.3 PPP1R15A ATXN7L3 RP11-403I13.9 ARRDC4 GALNTL6 HOXA11 ATP6AP1 DAGLA ZNF587 ADGRE5 ELF4 ZEB2 HOMER3 TACR3 ANO5 E2F4 FBRS SERTAD2 AF011889.5 JUN HOXA10 RP11-539G18.1 LRCH4
TRPC2 RP1-102G20.4 SMG1P6 SYS1-DBNDD2 RP11-72K17.2 ERAP1 LRRFIP1 RP11-398J16.1 NAT1 ZDHHC18 MFSD2A SLC16A13 WASF1 VSIR PHRF1 MCL1 AKAP17A FOS DGKG ZFP36 HEMK1 NFKBIA STAC3 PIAS4 TRIB1
FOSB RP1-229K20.5 PITRM1 HOXB3 AHNAK OTUD1 ATXN1L REL ASMTL PDCD6IP IPCEF1 EMSY JUNB INPPL1 CHPF2 ARHGEF40 MYADM HOXA7 IRX5 OSBPL5 MYO15B TREML5P UQCC4 CHD3 PELI1
DMXL2 ZZEF1 CCL3L3 MIDN CKM PLEKHO2 RP11-488L18.4 SPI1 COPB1 KLF6 FMNL1 GLYATL1 NCR2 MTF1 ZBTB11 EXOC7 STAT6 CSRNP1 TPM3 HSF1 NKX2-3 MEF2D ARHGAP4 POLM HBEGF
ATXN2 HDAC10 MBOAT7 GAS7 FLT3 SSH3 ARPC4-TTLL3 RP11-403P17.5 LTB4R2 FOXC1 MTND2P13 IRF2BP2 NPM1P38 IRS2 G0S2 JUND CALHM2 EFHD2 IER2 ZFYVE9 LLNLF-173C4.2 ZNF433 NUP210L HMGB3P5 ZNF24
CHMP2A METTL26 SRRM2 MNMIP1 KLHL2 CENPE SH3BP5L SBNO2 AC093162.5 RELT BTBD6 SRSF5 TBC1D9B PER1 NOXA1 PTGER4 AIFM3 UBE2D3 WASH5P RP11-586D5.3 AC055876.1 CARD9 GSS P2RY4 CT45A3

Transcription factor: HOXA2 (homeobox A2)
